Organism: Mus musculus
Source: SMPDB, Enrichment Map gene sets
Note: members projected from human orthologs

Genes (20):
- F12 (coagulation factor XII (Hageman factor))
- Vkorc1 (vitamin K epoxide reductase complex, subunit 1)
- Plg (plasminogen)
- F9 (coagulation factor IX)
- F8 (coagulation factor VIII)
- Fgg (fibrinogen gamma chain)
- F13a1 (coagulation factor XIII, A1 subunit)
- F3 (coagulation factor III, tissue factor)
- Plat (plasminogen activator, tissue)
- Ggcx (gamma-glutamyl carboxylase)
- Fgb (fibrinogen beta chain)
- Fga (fibrinogen alpha chain)
- F10 (coagulation factor X)
- F11 (coagulation factor XI)
- F13b (coagulation factor XIII, beta subunit)
- Col1a1 (collagen, type I, alpha 1)
- Klkb1 (kallikrein B, plasma 1)
- F5 (coagulation factor V)
- F2 (coagulation factor II)
- F7 (coagulation factor VII)

Pathway: Tenecteplase Action Pathway
Identifier: SMP0000283
